Organism: Homo sapiens
Source: Orphanet rare diseases and associated genes

Associated genes (1):
- KIT (KIT proto-oncogene, receptor tyrosine kinase): disease-causing germline mutation(s), PMID:18795925 PMID:19865100

Disease: Cutaneous mastocytoma
Cutaneous mastocytoma is a form of cutaneous mastocytosis (CM) generally characterized by the presence of a solitary or multiple hyperpigmented macules, plaques or nodules associated with abnormal accumulation of mast cells in the skin.
Identifier: ORPHA:79455
Parent terms: is a Cutaneous mastocytosis
